Organism: Nakaseomyces glabratus CBS 138
Source: Candida Genome Database phenotype annotations

Genes whose perturbation gives this phenotype (1):
- NOX1: null, haploid, classical genetics, decreased induction of human transglutaminase 2 (TG2) activity¿and decreased ROS induction in hepato PMID:38248926

Phenotype: induction of host response: decreased
The induction of host immune cell differentiation, cytokine secretion, cytokine transcriptional regulation or other related host responses to infection by or contact with a microbe.
